Organism: Bos taurus
Source: Gene Ontology annotations
Aspect: biological process
Evidence codes: IBA biological aspect of ancestor; IEA electronic annotation

Genes annotated directly (1):
- RNF207 (ring finger protein 207): involved in, IBA

Genes annotated directly: involved in, IEA (12):
- ADRA1A (adrenoceptor alpha 1A)
- ADRA1B (adrenoceptor alpha 1B)
- ANK2 (ankyrin 2)
- BMP10 (bone morphogenetic protein 10)
- CALM2 (calmodulin 2)
- CAV3 (caveolin 3)
- GJA5 (gap junction protein alpha 5)
- HCN4 (hyperpolarization activated cyclic nucleotide gated potassium channel 4)
- P2RX4 (purinergic receptor P2X 4)
- RYR2 (ryanodine receptor 2)
- SCN10A (sodium voltage-gated channel alpha subunit 10)
- SMAD7 (SMAD family member 7)

Further genes annotated to more specific terms (20):
AKAP9, FKBP1A, SCN5A, TRPM4, ZC3H12A, ADRB2, DSP, KCNQ1, ATP2A1, LOC783879, JUP, DSC2, PLN, LOC112445968, ATP1B1, FKBP1B, CTNNA3, NPPA, SLC9A1, TNNI3

GO term: regulation of cardiac muscle contraction
Any process that modulates the frequency, rate or extent of cardiac muscle contraction.
Identifier: GO:0055117
Parent terms: is a regulation of striated muscle contraction; is a regulation of heart contraction
Regulates: regulates cardiac muscle contraction
Child terms with annotated genes: regulation of cardiac muscle contraction by calcium ion signaling (10); negative regulation of cardiac muscle contraction (1); positive regulation of cardiac muscle contraction (2); regulation of cardiac muscle cell contraction (15)
